Organism: Homo sapiens
Source: miEAA, miRWalk GO mature

microRNAs (6):
hsa-miR-335-5p, hsa-miR-124-3p, hsa-miR-320a-3p, hsa-miR-375-3p, hsa-miR-193b-3p, hsa-miR-22-3p

microRNA set: GO0006182 cgmp biosynthetic process
